# ectodermal dysplasia and immunodeficiency 1

Organism: Homo sapiens
Source: Alliance of Genome Resources disease annotations
Evidence codes: IAGP association of genotype and phenotype

An ectodermal dysplasia and immunodeficiency that is characterized by onset of recurrent severe infections due to immunodeficiency in early infancy or in the first years of life and that has material basis in hemizygous mutation in the IKK-gamma gene (IKBKG) on chromosome Xq28.

Associated genes (1):
- IKBKG (inhibitor of nuclear factor kappa B kinase regulatory subunit gamma): implicated, IAGP PMID:16333836; IAGP

Identifier: DOID:0081078
Synonyms: anhidrotic ectodermal dysplasia with immunodeficiency, osteopetrosis, and lymphedema; EDAID1; OLEDAID; XHM-ED; X-linked hyper-IgM immunodeficiency with hypohidrotic ectodermal dysplasia
Parent terms: is a CD40 ligand deficiency; is a ectodermal dysplasia and immune deficiency; is a osteopetrosis; is a lymphedema
